# lens fiber cell development

Organism: Danio rerio
Source: FishEnrichr library Phenotype GeneRIF
Set type: genes linked to the term through PubMed papers that mention both

Genes (14):
- cdh1 (cadherin 1, type 1, E-cadherin (epithelial))
- cdh2 (cadherin 2, type 1, N-cadherin (neuronal))
- cryaa (crystallin, alpha A)
- ddx39ab (DExD-box helicase 39Ab)
- dnmt1 (DNA methyltransferase 1)
- egr1 (early growth response 1)
- fgf19 (fibroblast growth factor 19)
- foxe3 (forkhead box E3)
- gdf6a (growth differentiation factor 6a)
- grifin (galectin-related inter-fiber protein)
- hsf4 (heat shock transcription factor 4)
- pitx3 (paired-like homeodomain 3)
- tp53 (tumor protein p53)
- uhrf1 (ubiquitin-like with PHD and ring finger domains 1)
